# Progenitor cells, Spleen

Organism: Homo sapiens
Source: singleCellBase
Tissue: Spleen

Markers, PMID 31892341 (3):
- CD34 (CD34 molecule)
- HOXA9 (homeobox A9)
- PROM1 (prominin 1)

Subtypes: CD34 progenitors
Papers: scRNA-seq assessment of the Human lung, spleen, and esophagus tissue stability after cold preservation
